lung rudiment
Mus musculus, Alliance of Genome Resources curated wild-type expression

Identifier: EMAPA:36007
Parent terms: part of lung
Child terms with annotated genes: left lung rudiment (19); right lung rudiment (21); lung rudiment epithelium (11); lung rudiment mesenchyme (15); lung rudiment vascular element (4)
Aspect: anatomical structure

Genes expressed here (6):
- Isl1 (ISL1 transcription factor, LIM/homeodomain): (TS15, RT-PCR) PMID:18023262; (TS18, RT-PCR) PMID:18023262
- Nedd9 (neural precursor cell expressed, developmentally down-regulated gene 9): (TS19, RNA in situ) PMID:25120220
- Foxa2 (forkhead box A2): (TS15, immunohistochemistry) PMID:9731531
- Ano1 (anoctamin 1, calcium activated chloride channel): (TS17, RNA in situ) PMID:18585372
- Slitrk6 (SLIT and NTRK-like family, member 6): (TS19, RNA in situ) PMID:14643680
- Sftpc (surfactant associated protein C): (TS16, RT-PCR) PMID:18023262

Further genes annotated to more specific terms (26):
Irx2 Hoxa5 Epha4 Ptch1 Cav1 Fgf10 Cldn6 Bcor Ntn1 Sgk1 Hoxa1 Pitx2 Vezf1 Trim37 Foxf1 Nr2f2 Adamts15 Aldh1a2 Spry4 Col18a1 Shh Pecam1 Hoxb8 Cyp26a1 Spry2
Osr1
